# abnormal gamma-delta intraepithelial T cell morphology

Organism: Mus musculus
Source: Mouse Genome Informatics, Mammalian Phenotype annotations of single-gene genotypes

any structural anomaly of a gamma-delta T cell present in columnar epithelia such as in the gastrointestinal tract; intraepithelial T cells often have distinct developmental pathways and activation requirements

Genes whose perturbation gives this phenotype (2):
- Ccr9 (C-C motif chemokine receptor 9): Ccr9<tm1Lov>/Ccr9<tm1Lov> PMID:11884450
- Il2 (interleukin 2): Il2<tm1Hor>/Il2<tm1Hor> PMID:8402910

Further genes annotated to more specific terms (16):
Cd247, Tcra, Ikzf1, Il2rg, Tcrd-V1, Gpr18, Lck, Btnl1, Ccr10, B2m, Btnl6, Il15, Il15ra, Ccl25, Abcb1a, Ptprc

Identifier: MP:0008349
Synonyms: abnormal gamma-delta intraepithelial T lymphocyte morphology; abnormal gamma-delta intraepithelial T-cell morphology; abnormal gamma-delta intraepithelial T-lymphocyte morphology
Parent terms: is a abnormal mature gamma-delta T cell morphology; is a abnormal intraepithelial T cell morphology
Child terms with annotated genes: increased gamma-delta intraepithelial T cell number (2); decreased gamma-delta intraepithelial T cell number (15); abnormal CD4-positive, gamma-delta intraepithelial T cell morphology (1); abnormal CD8-positive, gamma-delta intraepithelial T cell morphology (4)
